Gene set: cation transport (GO:0006812)
Species: Caenorhabditis elegans
Database: WormEnrichr library Coexpression Predicted GO Biological Process 2018
Set type: genes predicted for the term from their co-expression with genes already linked to it

Genes (89):
- nhr-8 (Nuclear hormone receptor family member nhr-8)
- dlk-1 (Mitogen-activated protein kinase kinase kinase dlk-1)
- tpa-1 (Protein kinase C-like 1)
- aqp-4 (Aquaporin)
- sol-1 (Suppressor of lurcher protein 1)
- lgc-39 (Ligand-Gated ion Channel)
- saeg-1 (Suppressor of activated egl-4 protein 1)
- pcp-1 (Putative serine protease pcp-1)
- tig-2 (TGF-beta family profile domain-containing protein)
- egl-19 (Voltage-dependent L-type calcium channel subunit alpha)
- exc-7 (RRM domain-containing protein)
- nhl-1 (RING finger protein nhl-1;RING-type domain-containing protein)
- mdl-1 (Mad-like protein 1)
- slo-2 (RCK N-terminal domain-containing protein)
- ctsa-2 (Carboxypeptidase)
- pde-4 (Phosphodiesterase;putative 3',5'-cyclic-AMP phosphodiesterase pde-4)
- sup-9 (Two pore potassium channel protein sup-9)
- soc-2 (Leucine-rich repeat protein soc-2)
- snf-3 (Sodium- and chloride-dependent betaine transporter)
- exc-5 (DH domain-containing protein)
- cup-4 (Acetylcholine receptor-like protein cup-4)
- klf-1 (Kruppel-like factor 1)
- nep-2 (Neprilysin-2)
- unc-58 (Potassium channel domain-containing protein;Uncoordinated protein 58)
- kin-29 (Serine/threonine-protein kinase kin-29)
- jun-1 (BZIP domain-containing protein;Transcription factor jun-1)
- lfe-2 (Inositol-trisphosphate 3-kinase homolog)
- unc-13 (Phorbol ester/diacylglycerol-binding protein unc-13;Protein kinase C)
- unc-82 (Protein kinase domain-containing protein)
- vha-20 (Renin receptor-like C-terminal transmembrane spanning segment domain-containing protein)
- mans-2 (Mannosyl-oligosaccharide 1,2-alpha-mannosidase mans-2)
- atf-4 (Transcription factor atf-4 homolog)
- che-12 (Crescerin-like protein che-12)
- ceh-18 (Homeobox protein ceh-18;POU domain protein)
- C55A6.7 (DeHydrogenases, Short chain)
- lev-1 (Acetylcholine receptor subunit beta-type lev-1)
- bas-1 (Aromatic-L-amino-acid decarboxylase)
- unc-105 (Degenerin-like protein unc-105)
- unc-14 (RUN domain-containing protein)
- bre-1 (GDP-mannose 4,6 dehydratase 1)
- unc-43 (Calcium/calmodulin-dependent protein kinase II association-domain domain-containing protein;Calcium/calmodulin-dependent protein kinase type II)
- lgc-34 (Neurotransmitter-gated ion-channel ligand-binding domain-containing protein)
- kin-2 (cAMP-dependent protein kinase regulatory subunit)
- acy-3 (adenylate cyclase)
- gpa-17 (G Protein, Alpha subunit)
- gcp-2.1 (Glutamate carboxypeptidase 2 homolog)
- atgp-1 (Aamy domain-containing protein;alpha-glucosidase)
- B0303.11 (Solute carrier family 12 protein B0303.11)
- inpp-1 (Inositol polyphosphate-related phosphatase domain-containing protein)
- sulp-8 (STAS domain-containing protein)
- R07E3.1 (Papain family cysteine protease;Pept_C1 domain-containing protein)
- W02B12.1 (Lipase_GDSL domain-containing protein)
- unc-49 (Gamma-aminobutyric acid receptor subunit beta;Neur_chan_memb domain-containing protein;Neurotransmitter-gated ion-channel ligand-binding domain-containing protein;Neurotransmitter-gated ion-channel transmembrane domain-containing protein;uncharacterized protein)
- gcy-28 (Receptor-type guanylate cyclase gcy-28)
- egl-8 (1-phosphatidylinositol 4,5-bisphosphate phosphodiesterase;1-phosphatidylinositol 4,5-bisphosphate phosphodiesterase beta egl-8;Phosphoinositide phospholipase C)
- unc-36 (Voltage-dependent calcium channel unc-36)
- plc-1 (1-phosphatidylinositol 4,5-bisphosphate phosphodiesterase epsilon-1;Phosphoinositide phospholipase C)
- fbl-1 (Fibulin-1)
- pde-1 (Phosphodiesterase;putative 3',5'-cyclic phosphodiesterase pde-1)
- C26B9.5 (Serine protease K12H4.7)
- abts-3 (Bicarbonate transporter-like transmembrane domain-containing protein)
- unc-53 (Adapter protein unc-53;Calponin-homology (CH) domain-containing protein)
- pept-3 (Peptide transporter 3)
- F26E4.3 (putative peptidase C1-like protein F26E4.3)
- kcc-2 (K+/Cl-Cotransporter)
- npr-28 (G-protein coupled receptors family 1 profile domain-containing protein)
- twk-17 (Potassium channel domain-containing protein)
- bar-1 (Beta-catenin/armadillo-related protein 1)
- dpy-31 (Zinc metalloproteinase dpy-31)
- C26C6.9 (GOLD domain-containing protein)
- pah-1 (Phenylalanine-4-hydroxylase)
- ncr-1 (NPC intracellular cholesterol transporter 1 homolog 1)
- haf-4 (ABC-type antigen peptide transporter)
- lin-18 (Inactive tyrosine-protein kinase RYK)
- tax-6 (Serine/threonine-protein phosphatase 2B catalytic subunit)
- sesn-1 (Sestrin homolog)
- cka-2 (Choline kinase A2)
- bbs-8 (Tetratricopeptide repeat protein 8)
- lin-2 (Protein lin-2)
- mrp-1 (ABC-type glutathione-S-conjugate transporter)
- fut-8 (Alpha-(1,6)-fucosyltransferase)
- cpna-5 (Copine family protein 5)
- gbb-2 (Gamma-aminobutyric acid type B receptor subunit 2)
- pgp-3 (Multidrug resistance protein pgp-3)
- nhx-9 (putative Na(+)/H(+) antiporter nhx-9)
- ZC190.4 (SAM domain-containing protein)
- egl-15 (Myoblast growth factor receptor egl-15;receptor protein-tyrosine kinase)
- slo-1 (BK channel;Calcium-activated potassium channel slo-1)
- kin-1 (cAMP-dependent protein kinase catalytic subunit)
